Gene list: mitotic sister chromatid cohesion
Species: Danio rerio
Database: FishEnrichr library Phenotype GeneRIF Predicted zscore
Set type: genes predicted for the term from their co-expression with genes already linked to it

Genes (97):
cnot8, prmt6, smad5, znf574, ssrp1a, caprin2, ddx39ab, tsen54, tmprss4a, racgap1, dvl2, ctnnb2, cdh1, metap2b, pou5f3, bms1, med24, nucleolin, irag2, sae1, nanog, sall4, elavl2, pwp2h, rbmx,
akap12b, cnp, pitpnaa, wdr36, elavl1a, nusap1, pak4, rac1a, rrm2, aurka, hells, tdgf1, ddx27, desi2, cdc25b, sp1, tp53, ddx46, sox11b, ctnna1, smarca4a, ruvbl2, ezh2, pkd2, cdk2,
ncaph, tcf7, aspm, tbx16, prim1, ruvbl1, mych, sass6, ror2, rab8a, ttk, myb, itpr3, tnpo2a, dkc1, panx1a, hcfc1a, lbx2, cdt1, rad21a, heatr1, arf1, gspt1l, tjp3, poc1b,
dtl, gna13b, ncapd2, smyd5, mapk14a, wdr43, snai1a, gdf3, mtrex, fbl, ctcf, snu13b, fzd7b, jmjd6, pes1, ybx1, slc43a1a, cdc6, hdac1, uhrf1, st14a, rarab
